Compounds and their targets, DrugCentral
Organism: Homo sapiens

gluconolactone: GBA (pKi 4.52; enzyme)
dasiglucagon: GCGR (agonist; mechanism of action; pEC50 11; gpcr)
luspatercept: GDF11 (binding agent; mechanism of action; pKd 10.13; cytokine); MSTN (binding agent; mechanism of action; pKd 9.69; cytokine)
anisindione: GGCX (inhibitor; mechanism of action; enzyme)
somatropin: GHR (agonist; mechanism of action; gpcr)
somatrem: GHR (agonist; mechanism of action; gpcr)
pegvisomant: GHR (antagonist; mechanism of action; gpcr)
somapacitan: GHR (mechanism of action; pKd 8.04; gpcr)
sermorelin: GHRHR (agonist; mechanism of action; gpcr)
tesamorelin: GHRHR (agonist; mechanism of action; gpcr)
pralmorelin: GHSR (agonist; mechanism of action; gpcr)
macimorelin: GHSR (agonist; mechanism of action; pIC50 7.81; gpcr)
kanamycin: GJB2 (pIC50 5.03; unclassified)
sulfadimidine: GLO1 (enzyme)
dulaglutide: GLP1R (agonist; mechanism of action; gpcr)
liraglutide: GLP1R (agonist; mechanism of action; pEC50 10.2; gpcr)
albiglutide: GLP1R (agonist; mechanism of action; pEC50 9.699; gpcr)
lixisenatide: GLP1R (agonist; mechanism of action; pIC50 8.845; gpcr)
exenatide: GLP1R (agonist; mechanism of action; pIC50 9.18; gpcr)
semaglutide: GLP1R (agonist; mechanism of action; pIC50 9.42; gpcr)
glucagon: GLP1R (agonist; pKi 7; gpcr); GCGR (agonist; mechanism of action; pEC50 9; gpcr)
teduglutide: GLP2R (agonist; mechanism of action; pEC50 10.05; gpcr)
picrotoxin: GLRA1 (blocker; pIC50 5.2; ion channel); GLRA2 (blocker; pIC50 5.6; ion channel); GLRB (blocker; pIC50 4.5; ion channel)
fructose: GLRA1 (pEC50 4.9; ion channel)
dutasteride: GLRA1 (pEC50 6.48; ion channel); SRD5A2 (inhibitor; mechanism of action; pIC50 9.2; enzyme); SRD5A1 (inhibitor; mechanism of action; pIC50 8.49; enzyme)
histrelin: GNRHR (agonist; mechanism of action; gpcr)
triptorelin: GNRHR (agonist; mechanism of action; pEC50 9.025; gpcr)
gonadorelin: GNRHR (agonist; mechanism of action; pIC50 8; gpcr)
leuprorelin: GNRHR (agonist; mechanism of action; pIC50 9.523; gpcr)
nafarelin: GNRHR (agonist; mechanism of action; pKd 9.699; gpcr)
ganirelix: GNRHR (antagonist; mechanism of action; gpcr)
elagolix: GNRHR (antagonist; mechanism of action; pIC50 8.824; gpcr)
relugolix: GNRHR (antagonist; mechanism of action; pIC50 9.92; gpcr)
degarelix: GNRHR (antagonist; mechanism of action; pKi 8.77; gpcr)
abarelix: GNRHR (antagonist; mechanism of action; pKi 9.49; gpcr)
obeticholic acid: GPBAR1 (pEC50 7; gpcr); NR1H4 (agonist; mechanism of action; pEC50 7.004; nuclear hormone receptor)
lodoxamide: GPR35 (agonist; pEC50 8.793; gpcr)
entacapone: GPR35 (pEC50 5.25; gpcr); FTO (pIC50 5.52; unclassified); COMT (inhibitor; mechanism of action; pKi 9.523; enzyme)
cromoglicic acid: GPR35 (pKi 5.63; gpcr); S100P (cytosolic other)
octanoic acid: GPR84 (pKi 4.71; gpcr)
